Disease: Coronary Occlusion
Species: Rattus norvegicus
Database: Rat Genome Database disease ontology annotations
Description: Complete blockage of blood flow through one of the CORONARY ARTERIES, usually from CORONARY ATHEROSCLEROSIS.
Identifier: DOID:9002819
Synonyms: Coronary Occlusions
Parent terms: is a Coronary Disease
Evidence codes: ISO sequence orthology

Genes annotated directly (3):
- Aldh1a2 (aldehyde dehydrogenase 1 family, member A2): disease progression, ISO PMID:26315408
- Hspa1a (heat shock protein family A (Hsp70) member 1A): ISO PMID:21439970
- Hspa1b (heat shock protein family A (Hsp70) member 1B): ISO PMID:21439970
